Organism: Homo sapiens
Source: Harmonizome dataset DGIdb Drug Targets 2026
Set type: drug
Association: protein-drug associations by data aggregation and curation
Measurement: association by data aggregation

Genes (19):
- GABRA3 (gamma-aminobutyric acid type A receptor subunit alpha3)
- GABRA2 (gamma-aminobutyric acid type A receptor subunit alpha2)
- GABRA5 (gamma-aminobutyric acid type A receptor subunit alpha5)
- GABRA1 (gamma-aminobutyric acid type A receptor subunit alpha1)
- TSPO (translocator protein)
- GABRG3 (gamma-aminobutyric acid type A receptor subunit gamma3)
- GABRA4 (gamma-aminobutyric acid type A receptor subunit alpha4)
- GABRA6 (gamma-aminobutyric acid type A receptor subunit alpha6)
- GABRQ (gamma-aminobutyric acid type A receptor subunit theta)
- GABRG1 (gamma-aminobutyric acid type A receptor subunit gamma1)
- GABRE (gamma-aminobutyric acid type A receptor subunit epsilon)
- GABRD (gamma-aminobutyric acid type A receptor subunit delta)
- GABRB3 (gamma-aminobutyric acid type A receptor subunit beta3)
- GABRB1 (gamma-aminobutyric acid type A receptor subunit beta1)
- GABRG2 (gamma-aminobutyric acid type A receptor subunit gamma2)
- GABRP (gamma-aminobutyric acid type A receptor subunit pi)
- GABRB2 (gamma-aminobutyric acid type A receptor subunit beta2)
- CYP2C19 (cytochrome P450 family 2 subfamily C member 19)
- NFE2L2 (NFE2 like bZIP transcription factor 2)

Gene set: FLUMAZENIL
A 1,4-benzodiazepine that has formula C15H14FN3O3. (Chemical Entities of Biological Interest Ontology, CHEBI_5103)
Link: https://dgidb.org/results?searchType=drug&searchTerms=FLUMAZENIL
